Gene list: thyroid (part 1 of 2)
Species: Homo sapiens
Database: Harmonizome dataset GTEx Tissue Gene Expression Profiles
Description: A two-lobed endocrine gland found in all vertebrates, located in front of and on either side of the trachea in humans, and producing various hormones, such as triiodothyronine and calcitonin. (BRENDA Tissue and Enzyme Source Ontology, BTO_0001379)
Set type: tissue
Association: gene-tissue associations by differential expression of gene across tissues
Measurement: gene expression by RNA-seq

High expression (3109):
KDM1B, PPP1R13B, HIRA, CYTH2, NR6A1, TG, TXNL1, SLC4A5, PEF1, OR7E102P, FOXE1, HOOK3, TMEM267, S100A13, GRK1, EIF2S2P3, MIR3907, SSX3, SSX1, CLN5, SLC25A29, KRT18P13, ACAD8, TPO, TSHR,
PTCSC3, CPAP, PDIA3P1, XPA, SBF1, HSP90B1, LONRF3, YY1, MROH1, KNSTRN, PGAP3, SNX1, IFT25, RCBTB1, RSPH6A, SLC26A4, SLC26A7, TRIP4, IYD, WDR87, TBX22, RAB11B, TPTE2P5, COL23A1, RBM41,
ADIG, HNRNPA1P40, TBCE, RAG2, PPIAP26, PHF20L1, RNF170, ASB9P1, ZNF114, PBX4, NBPF9, BMP8A, CRYGN, SLC26A4-AS1, SSX2, GOLGA8J, ZNF486, PRMT3, ZNF682, CALR, PDIK1L, MIR181A2HG, ITSN2, PKHD1L1, KATNAL2,
PRUNE1, QRICH2, MKRN4P, DMRTB1, LRP8, GOLGA8IP, APTR, SSR1P1, EFCAB13, GOLGA8G, STX12, ZNF804B, GMEB2, TMEM50B, STAU1, PPIL2, PRDX1, SLC17A5, RRN3P3, SEPHS1, TMEM184C, IFTAP, HHIPL2, GOLGA8O, PAPOLG,
ZNF148, LIPG, CANX, MTND2P19, TRMT9B, USP49, PDIA3, DNAAF4, TMEM243, TEX47, SLC12A8, NUP93, RPS6P20, TPTE2P1, RIOX2, ATP5MC1P3, EPOR, PKNOX1, DMRT1, MRPS25, CDR2, GOLGA8Q, OR7E83P, TBL1XR1, S100A5,
DYNLT3P1, ARF1P3, RPL36AP45, DIO1, IPCEF1, AFF1, UPF3AP2, EBAG9, LPCAT2, OR7E85P, PRTG, ZNG1B, CYCSP34, UST, OR2A42, OR2A9P, PHF5AP1, SALL4, PAX8, IVD, NKX2-1-AS1, GLCCI1, SCGB2B2, TLE6, TPMT,
GOLGA8M, ZFAND2B, COMMD7, CPQ, SNORD116-24, SNORD116-21, PLA2G6, GAPVD1, ST3GAL1, MESD, OR7E84P, MSANTD2, SACM1L, PCSK2, GLIS3-AS1, VEZT, GOLGA8N, TAF8, SMAD9, MTCH1, OR7E86P, SNX4, PTGR2, TSGA10IP, SELENOV,
MTERF2, MKRN9P, OR2T32P, DCAF4, CALCA, NKX2-1, PLVAP, RHPN1-AS1, NBPF15, RBM43P1, NT5C2, INPP5J, ZNF737, HEMK1, GOLGA8R, OR2A2, TCERG1L, GOLGA8S, GOLGA8T, PRAG1, OR2A1, CTSB, RPS26P11, DRC8, TMEM80,
ENTREP1, IMPA1, SDCCAG8, HNRNPCP7, GTF2H2B, OR2A25, SNX5, CHRFAM7A, TPCN1, INTS10, RGL3, DGKI, ZNF90, SCX, ANKRD20A8P, MAP10, NEAT1, ZBTB2, TMED4, CTB-174D11.1, DDX31, SNORD116-13, MTERF4, PRKX, CRIPTOP7,
AKT2, USP40, NUS1, ERP44, MIMS3P, MLH3, ATP13A3, PLEKHD1, ADCY10P1, PPARD, C16orf89, PGAM1P4, HNRNPLP2, RPS5P3, MIR3652, WBP1L, MRPL40, DEK, SLTM, HNRNPA1P36, SMAD9-IT1, CDADC1, NAV2-AS5, KIF22, OR2A5,
ANKS6, GLIS3, HSD17B7P1, PIGO, HSP90AB2P, SPRING1, EIF2B2, RECQL5, TRMO, OR2F1, POM121L8P, SLC20A2, FNDC1, OR11L1, PPP6R3, LRP5L, FUBP3, RCHY1, HSPA5, PLEKHH1, GOLGA2P4, POLI, TRIB1, SNORD116-27, RPS26P31,
NT5C3B, SLC39A10, NRDE2, RPS27AP2, NFAT5, GTF3C2, RNA5SP392, SLC39A11, CDC27, NBPF11, MIR3186, ZNF676, SPG7, CTAGE8, OR2T33, UPF3A, KRABD5, PROSER2-AS1, GOLGA8K, MLLT3, RPL13AP20, PRPSAP1, RPS14P4, ZNRF1, TMPRSS11CP,
ZC3H7B, KIN, BAK1P2, HHEX, CRYBG3, ATP8A1, OR14A16, ZNF518A, AVIL, SNX5P1, MAGT1, MANF, VEGFA, MBIP, BRCA1, PIGB, SNORD116-19, SNX22, MGAT4C, SPRED1, GFRA4, EPB41L5, SHISA2, HNRNPA3P4, ZNF826P,
FBF1, WWOX, NFRKB, GAPDHS, IL15, ALG12, BBS12, ARAP2, SNORA47, RPS7P7, BDP1, TMT1A, OR6R1P, ZNF680, PARM1, DCAF17, FCF1P7, THAP12P5, SMYD3, FAM13A, SCARNA18, PUS10, GOLGA8A, GTF2H2, RPL29P33,
RPL21P4, DNAJB1P1, POM121L3P, PIK3CB, WDR11, GOLGA8H, TYW2, NUPR1, TCTN3, ATP6AP2, SNURF, AARS1, OCLN, ABHD12, LENEP, NR2C1, SLC16A11, VPS13D, OR2T8, SSX8P, GTF2A1, RAD51-AS1, SRSF10, RBM19, UBXN4,
MPPE1, TUBB8, PRSS46P, IFT140, OR2A7, TEX261, RNPC3, IFT70B, VN1R85P, NPNT, ODAD2P1, RNA5SP372, RPS5P2, OR6B1, DYNC2I2, NBPF8, NUTM2D, ZNF396, ZFP62, ZBED2, PRKCI, NTAN1P2, KIF9, ZNF418, SHLD2P1,
GOLGA8B, ZNF254, SNX18P3, ZNF808, ZNF790, HERC2P7, ZNF75A, KCNC3, TRIM52, UTS2R, GPR107, FAM3C, SCAND2P, ERCC8, BFSP1, DEFB131A, SFTA3, SSX7, SREK1, TMCO5B, UBA1, SNX14, RMST, MINDY1, ZNF253,
SSX4, KIF27, PPP1R21, FSCN2, RNY4P10, RRM2B, SCUBE3, OR2A3P, FGFRL1, GFRA2, TRIP11, PTPN9, PALS1, MNMIP1, KATNIP, XIAP, CTAGE4, CCDC9B, RAB2B, MAT2A, GARIN2, LINC00847, SLC25A15P3, EXOC6, FABP7P2,
RRN3P1, HNRNPA3P3, ZNF433, SEPTIN2P1, SPACA9, KMT5B, LCN12, MPPED2, ZNF551, DRC11, NUTM2G, RPS4XP6, MCM9, SHLD2, PDIA6, GAPDHP60, PGAM1P10, RPL3P5, RBAK, SETX, BCL2L11, ZNF354A, BCAP29, C8orf48, SLC25A38,
DIS3L2, RPL21P17, SUCNR1, FLT1, CATSPERG, IGKV1OR2-108, RPL5P20, FRMPD3, ZNF250, MAGOH, RBM46, APLP2, PLEKHM3, C16orf46, ZYG11A, ABITRAM, SPDYE2, ZNF862, TMEM245, ID4, FPGT, ZNF24, RPL21P3, ERLIN2, GNL3L,
MED14, BTBD7, DNAJB11, RTN4RL2, SENP8, SLC24A1, RPS10P7, CTAGE15, HNRNPA3P5, DAPK2, CSGALNACT1, HSPA8P15, RBM45, FARS2, FNDC1-IT1, THAP9, ATP13A4, TAS2R1, UBXN7-AS1, DGCR2, ELOA2, PPP1R10P1, LRRC69, DPRXP6, PDE8B,
NDUFAF6, DISP2, NHLRC3, PNRC2, CICP7, FBXO34, UQCRFS1P3, ZNG1A, ZNF137P, ZNF606, ZNF304, SLC35A5, FAHD2A, GGT2P, HSD17B4, ISM1, AREL1, CREB3L2, MRPS21P9, HMGB3P24, OR2AO1P, NBR2, ELAC1, TPR, POM121L7P,
RGS16, AGA, DHX16, PUM2, ENOSF1, REEP5, ITFG2, ARFGEF2, LARP1, RPS26P3, AK8, SEC24B-AS1, UNC5C, ST6GAL2-IT1, BEND7, RNF214, ZNF85, ATG16L1, CACYBPP1, ST7-AS1, INTS12, ZNF605, ALG1L9P, SMIM19, MRPS31,
ZNF506, ZMAT4, CDC37P1, DCPH1, BRWD1-AS1, METTL25, HNRNPA3P16, ZDHHC2, AGGF1P1, EEF1A1P25, IFT70A, MCRS1, C14orf93, ZNF251, LMLN-AS1, RPS26P8, DDX56, RPS17P14, TCF7L1-IT1, STAG3L2, POM121L1P, ZNF782, VCX3B, LRRC37A6P, INCA1,
MRPS33P2, STXBP3, ITGB3, CRELD1, FRMPD3-AS1, RPL21P122, DDX39B, CDK5RAP1, PLA2R1, ZNF573, PGF, RASSF4, CAAP1, LPGAT1, CYB5D1, ULK4P2, XPO5, SNORD64, SCARNA5, ATP1B3P1, OSBPL3, HMGN2P6, HNRNPKP2, SETD2, SKIDA1,
SNORA26, MDS2, RXRB, ZNF197, LMF1, VSIG10, EXOC3L2, CRELD2, HCRTR1, PPIAP2, ZFY, ZNF182, SPMIP8, RPS10P14, CARNMT1, TPTEP1, SMAD2, LRRC37A16P, NPIPB4, TASOR, PTH, COP1P1, RPS27P29, ZNF701, BANF1P5,
ARHGEF34P, FAM86C1P, KIF24, TDRD9, ANKRD18A, ST6GAL2, TTC17, MED14OS, THADA, NPIPB7, RMP64, PLCG1, RPL39P34, ULK4P3, TTI1, PREX2, ORC2, CABIN1, FMR1, TOE1, FEM1AP2, SEMA3D, TADA2A, ITPA, RGPD6,
NDUFB8P2, SMR3A, TBCCD1, HIF1AP1, KDM4B, CHTOP, ERVH48-1, KCNJ16, VEGFC, FGF14-AS1, SNORD116-1, RPS26P47, FRMD4B, GGT3P, SNRK-AS1, TPP2, WFDC8, BRD2, SNORD116-23, HMGB3P1, KLHDC2, HAVCR1P1, KMT2D, FRAS1, ZFAND6,
CCDC126, STC1, RNA5SP160, HSD17B3, NID2, MIR331, NFX1, IQCK, RNF144B, SNORA74B, RCOR3, TXNDC11, ZSCAN31, FAM86C2P, OR4D6, EIF4G3, ZNF274, CCDC146, INE1, COQ4, ZIK1, ZNF29P, PTPN4, U2AF1L4, DNAJC28,
RALGAPA2, VN1R81P, NUCKS1, VESTAR, HIPK1, TMEM115, SH3BGRL2, ABHD18, BMS1P1, EIPR1-IT1, RBBP9, RNA5SP187, SLC2A3P4, CTSLP4, TECTB, ZNF507, SLC5A8, LIPI, MAGI3, SNX19, ISM1-AS1, CST4, PPIC, CBR4, ZNF544,
CERS4, ASAH1, DAP3P2, DPM2, SP7, NPIPB5, SNORA46, MTND1P27, INPP5K, HNRNPCP6, PHF11, SNX18P14, HNRNPKP4, ZNF585B, TMEM234, RNA5SP203, ZKSCAN8P1, TASOR2, INO80D, RPS10P18, CEP70, PDIA4, ATOH8, SDC2, PLXNB1,
DMRT3, ZBTB5, SLC9A9-AS1, NUDT16L2P, BRICD5, MIR130B, ZFAND4, LINC02907, PCDH8P1, SNORA51, SUGT1P3, SNORD17, SCARNA10, JADE1, SNORD116-16, MAPK8, KMT2C, POLR1C, SPDYE9, SLC11A2, RPL31P63, EBAG9P1, SNORA37, SLX4IP, NEK8,
FABP5P6, WDSUB1, AGGF1P2, ETF1P1, GALNT18, DDX53, FAM185BP, KLHL8, GAS8-AS1, MRPS6, GPATCH2, ZNF154, CADM1, KCNIP3, GUSBP9, UBR2, WDR59, SNORA8, SMG7, HSDL1, OR2A12, HYOU1, SHLD2P2, ZNF19, PAN2,
ATRIP, NPIPB3, BMS1P2, PIK3R4, SNHG5, RPS3AP39, KLHL14, BMAL1, CDK13, TEKTIP1, SNORD109A, EEF1A1P4, MED23, LRRC75B, ZNF652P1, INTS14, TFF3, LUC7L, CRY1, FBXW10, TTF1, CERT1, MAGOH2P, H1-1, FLT4,
RPL4P6, SPMAP2, EIF4A1P5, ABCC1, LIN7C, RPS2P4, ID3, UPF3AP1, CRABP1, ECI1, SRCAP, RPS27P15, RIC8B, CBX3P5, LINC00674, GOLGA8EP, CROT, PRSS50, MRPL9, RBSN, GPR143YP, NSD1, TDRP, NBPF14, RPL13AP7,
RWDD3, PABPC1L, PPIEL, GTF2H2C, MTND5P26, CHRNA7, HMGN1P38, PXK, FNBP1P1, MTND1P32, CCDC158, DOCK3, PCBP2P1, DPPA2P3, CRYBB2, IQCC, AFAP1L2, ZNF311, HEG1, ALG9-IT1, LRP2, ZNF319, FZD1, SEC62, BCRP4,
LRP1B, ARID1A, KRT18P18, FAM170B-AS1, LINC00886, ZNF41, PFKFB2, RFXANK, UQCC5, ZNF229, PIBF1, SLC4A11, PRPS1P2, POLR1HASP, UNC50, PAX1, MC1R, NR3C2, HMGN1P4, DOCK5, HNRNPA3P6, BPIFA2, ABCA13, BBOF1, LINS1,
ADGRG1, ITGA9, FANK1, RNU4-8P, RIC3, PIH1D2, SEPHS1P4, CYCSP10, CNOT7, EEF1A1P12, SPTLC3, RCBTB2, HNRNPA1P8, COPZ1, CCL21, ST6GALNAC3, ITPR1-DT, LRRC37A3, KRIT1, DUSP8P1, ZNF791, MIR3178, TTC34, COMMD10, SLCO2A1,
AGRN, SNORA23, ENPP5, TNKS2, EYA3, SNORA70, RPL12P12, GPBP1L1, PKMP5, ELOA3P, TDRD10, RANBP17, RPN1, SSX5, HGH1, RILP, CISH, CORO6, RAPGEF2, CYP51A1P3, CNTN5, SSU72, NUTM2A, KRT18P25, PCNPP1,
RNF180, FAM186B, IDO2, DNAJC3, OCA2, CTSLP3, IGFN1, PMF1, PRPF40B, ZMIZ1-AS1, KCNK13, NCOA6, AP1S3, RNASE9, POLR2KP1, RPSA2, NDFIP1, MDC1, ESYT3, SNORA49, CPLANE1, DUSP5P2, E4F1, OR5H8, SORD,
ZSCAN29, ZNF140, SH3GL1P3, CMTM4, PRPS1, CATSPERE, NUP88, MORF4L1P4, CHMP1AP1, YTHDF1, FAM76A, RGS8, SLC30A5, KIFC3, GAL3ST3, ZC2HC1C, MBD6, ST3GAL5, ZNRF3-AS1, EEF1A1P22, ZNF493, PATZ1, VN1R34P, LINC00106, PPIH,
LRIG3, CEP20, NMUR2, ANKRD18EP, DUOX2, RNA5SP233, RBM26-AS1, WBP2NL, NDUFS5P5, MTR, N4BP2L2, NPIPB8, DNM1P47, PRSS45P, CYP20A1, FAM204CP, ZNF879, TMEM88, RPL21P111, ITPR3, EPG5, LINC01465, ZNF512B, ENO1-AS1, RAD21L1,
ZNF567, ZNF209P, RPL23AP67, THUMPD3-AS1, MTHFD2L, AMELY, PRKX-AS1, SLC22A20P, SUGP2, FCF1, GRIN2C, TERB1, HMGA1P4, MBD2, TMEM64, DIO2, TMEM14B, CEP43, VPS52, VN1R42P, DALRD3, MAGI1, SLC35B3, ARMCX5, TAPBPL,
RALGAPB, CEP128, CHKA, LINC00609, DNAJC16, ZNF208, CEP192, RPL10P15, HSPA8P16, RHPN1, IFT74, PARN, OGFOD3, TSTD2, SMARCC2, PARP8, SETD6, USP54, MISO1, STK24-AS1, LINC00636, ZC3HAV1L, NPIPB11, FBXW8, MMP15,
FNBP1L, TRAPPC3, CEP162, SLC25A3P1, CHST1, ZNF302, SIPA1L3, PIN4, ZNF563, HSFX1, SCARNA7, CNTN6, CARF, RPS6P8, C2CD3, OR1F12P, TSSK4, VPS8, SLC25A5P1, LINC00336, POLR1B, MIR4458, NALF2, TIMM23B-AGAP6, FMR1-AS1,
LINC00415, RMDN1, ZNF714, DZANK1, RAPH1, PIGG, GSTM3P2, NPHP4, WDR72, RPS12P5, ELOA3DP, GGTLC3, HNRNPA1P4, DCTD, UBTF, ZNF93, AP5S1, AGGF1P3, C1orf174, CLBA1, EHD4, IQCH, GAPDHP39, NECAP1P1, SAYSD1,
CEP95, CCDC191, ZNF608, NICN1, PKMP3, CDKL2, ZNF354B, MARVELD2, ATG14, DPPA5, ESAM, TSTD1, NAV2-IT1, SCARF1, KHDRBS2, OTOS, FAM53A, FBXO7, SFTPB, TMEM174, GGTLC1, TMEM233, GPR83, GNAS, SUDS3P1,
CYP1A2, CDH16, EEF1A1P16, CDK2AP2, NEK11, ZNF211, FREM2, TRIM41, SYNE2, ZNF417, PGK1P2, LARP7, ZNF160, DEAF1, ADGRA3, ZMAT1, OR2V1, CLUHP3, DNAJC3-DT, ATP6AP1L, MIOX, POMT2, PPY, LY6S-AS1, IFT88,
DNAL4, RPS26P6, TMEM44-AS1, SNX13, ZNF619, ZNF76, LINC01590, TERF1P2, CCDC57, HNRNPA1P57, SCAMP4, CDC26, UBE3B, AMY1A, LIN54, ZNF880, DNTT, ADGRL2, TCTN1, POLM, FAM167A, SRP14-DT, ELMO1-AS1, LINC00630, ERVV-2,
HOOK2, STAG3L5P, ZNF664, NCBP1, FOXP1-IT1, RAP1AP, ASNSP5, SUDS3, RPS3P7, IFT80, ZNF772, PARP6, ZNF620, LEKR1, MIR3934, TPMTP2, SPG11, AGER, TSPEAR, CACNA1I, DDIT3, SNORD48, ZNF28, COX20, MLNR,
PDCL3P4, ZCCHC14, CMTR2, PCED1A, ULK4P1, IZUMO2, ATP13A4-AS1, CCAR1, CPVL, AHSA2P, LMLN, KRT8P12, EPHA3, AAGAB, FAAH, ZBED3, TSGA10, SHE, PRMT9, ZNF577, FAM230C, GRAMD2B, GOLGA8DP, DRC4, PPIL4,
NOAZFP, ARHGEF12, PIGQ, SUMO1P4, OR6M3P, RNU4-2, NPC2, ACYP1, HNRNPA1P12, ADCY9, SCN4B, GMPR2, RPS6KA6, LCLAT1, TVP23C, CTC-338M12.4, GPX7, WDR41, LZTFL1, TRNT1, MAP3K2, IGFBPL1, MIR320C1, DNAJC14, TBL1Y,
KLK2, ZNRF2P3, SMG7-AS1, ZNF780B, XBP1P1, LURAP1, SNTB1, AP3B1, CICP14, PWRN1, C9orf163, IGBP1-AS1, ZNF844, LINC00310, SLC66A2, RAP1GAP, AK2, GTF2I, SNX2, NUP62CL, OR2A14, GPR45, LCA5L, ARPC3P1, ASLP1,
CEP83, TRIM51JP, MTND4P11, CTSLP2, RPL9P7, TNFRSF11B, MYO10, ASH1L-AS1, SCPEP1, SPDYE1, C9orf153, ZNF875, ZNF155, B9D1, TRIM66, GTPBP2, CCDC24, THAP6, RAG1, ZFAND1, TAC4, ABCA3, TSSK6, KCNK17, ARRDC3,
ZNF582, ZMIZ2, NECTIN3, TRAF6, SYS1, EXOC7, FKBP2, DHX29, MRRF, ZSCAN30, CYP17A1-AS1, PHEX-AS1, ODR4, ZNF613, AGAP9, DNAAF11, SPATA20, C15orf40, DRAP1, ARMC5, CMAHP, ACIN1, ZNF596, EFCAB6, SULT1A3,
EMC10, TP53BP2, LMAN2L, RPL9P29, DNAJC19P6, RPL23P2, ZNF599, MT1DP, RPL21P11, ZDHHC23, NELFCD, BMP2KL, TAF1A, GABPA, SRSF6, MT1F, RAD52, TMEM14DP, ING4, AP1G1, CGGBP1, ZNF528, RPS4XP17, METTL23, VCX2,
RPA2P3, SDF2L1, TMUB2, LRRC2-AS1, SMARCD1, LDHAP5, MORN1, THOC1, PTPRM, CDH12P3, SCARNA3, ZNF429, HMGN1P17, ZGLP1, ZNF691, TSEN15, SLC60A2, SLC25A45, HECTD4, AHCYL2, RNF212B, CEP295, NOXRED1, ASMTL-AS1, THAP9-AS1,
RFC5, RING1, MTND4P32, CHD6, GSTCD, MYO9A, FAM215B, LINC00571, MKRN5P, GNAT3, PGBD2, ZNF578, YWHAZP4, TM2D2, RPL21P1, HEBP1, CCDC30, RPS10P3, VPS16, IL31, BANF2, SNORD116-14, FABP5P14, ZNF419, DRICH1,
HEXA, DNASE1L2, MOK, VN1R108P, DCAF5, MIR181A2, METTL25B, ZNF132, LIMD1, RPL29P24, HSPD1P9, MAT2B, RPS27AP1, OR2W3, CDK10, MROH2A, METTL21A, RALY, SNAI1, RPS17P13, NF1, SUCLA2P3, BMP7, ZRANB2-DT, RNU12-2P,
ZNF397, ZNF300, LCN1P1, PDP2, TSSK3, CEP152, RGPD5, HMGN1P24, RGS5, PILRB, BRD8, SNORA24, EIF4E, ZMYND11, OR56B4, CILP2, ZNF780A, SETDB2, USP20, PFN1P3, BBS9, DLG3-AS1, FKBPL, NOD1, TRIM68,
GPAA1, BORCS8-MEF2B, TRIM61, ZNF260, DOCK6, CLCP2, ZNF37A, OGFR-AS1, PRDM10-DT, ZNF773, PSMG4, GLULP4, ZNF451, PRKXP1, AMY2B, TRHR, RAD17, DLG1-AS1, PI4K2B, RSPRY1, LYSMD3, ARID2, CATSPER2P1, GCSH, RNU6-82P,
UGDH-AS1, UBXN11, IL11RA, OAZ3, ZFY-AS1, LIMD1-AS1, ZC3H14, IPO9, ZCCHC8, RSBN1L, GPAT3, SNX18P5, MPC1L, SETD5, CLCNKB, PPP4R3B, AMY1C, DNAL1, QTRT1, SLC5A5, TSC1, ST7, EMCN, CLIC2, DYNC2I1,
ATP8A2P2, SLC35B1, AHI1-DT, YIPF4, GTF2H4, ZNF175, LTV1P1, NFYA, USP17L6P, FCGBP, LINC00663, CLCNKA, CFAP96, DLX1, CATSPER4, DUS4L, ZNF542P, KDR, SDHCP3, ERVK13-1, SPDYE2B, RNA5SP491, KCNC4-DT, SNORD84, SNORA15,
UBE2O, TMEM9B, SPATA31G1, RMRP, TBR1, PTP4A1P2, H4C14, DNAJB14, OR2B8, NRBF2P5, WBP1LP2, ZDHHC1, ZNF549, TRIM58, MIR296, TSC2, ERFE, WDR73, FOXO1B, HCG15, ATRAID, ZNF225, VN1R35P, PMS2P3, MEIS3P2,
PRKCQ, CSNK1G1, FAM224A, SHPRH, ATF7IP, TIAL1, MAPK15, ATP1A1-AS1, ZNF480, HNRNPUP1, ZNF749, RAB36, TMEM107, ZFP14, PVRIG2P, PDPR, WHAMMP2, TIMM50, GHRLOS, MTF2, GCNT1P1, FHDC1, FAM218A, PGAP2, SNORA63,
NPM2, LDHAL6A, DNAJC9-AS1, SLC43A3, ZNF717, AMZ2P2, ANKRD49, PPIL6, SLC41A1, ARHGEF5, GBF1, DLX2, SP2, MROH7, PPIB, ISCA2P1, CCDC180, MTND5P8, ARVCF, HNRNPA3P12, SETD4, TSPAN31, SPCS2, FAM120AOS, OBSL1
